Organism: Homo sapiens
Source: Harmonizome dataset COSMIC Cell Line Gene Mutation Profiles
Set type: cell line
Association: gene-cell line associations by mutation of gene in cell line
Measurement: gene mutation by data aggregation

Genes (338):
AACS AASDHPPT ABCA10 ABCA12 ABCA13 ACBD6 ACOXL ACSM5 ADAMTS17 ADAMTS5 ADGRA3 ADGRL4 AGO4 AHI1 AHNAK AKR1A1 ALDH2 ALKBH8 ANP32B AP2B1 APOBEC4 ARID3C ARSB ASB18 ASCL4
ATP6V1D BCLAF1 BFSP1 C6 CABS1 CACNA1B CACNA1G CAPN2 CARMIL2 CASZ1 CCDC144A CCDC158 CCNQ CCT3 CCT8 CDC25C CDHR1 CDK17 CDKN2A CELA3B CEP162 CHRM2 CHRNA4 CIITA CLEC6A
CLSTN1 CLUH COL22A1 COL28A1 COL5A1 COL6A2 CRISP1 CSAD CSMD1 CSMD3 CSNK1G2 CSPG4 CSRNP3 CYP2A6 CYP2C9 DAW1 DDX3X DEF6 DEPDC4 DIS3 DNAH3 DNAH8 DNAJC12 DNM3 DOLK
DSCAM DYNLT2 DYSF DZIP1L EFCAB8 EIPR1 ELOA2 EML4 EPB41L4A EPB42 EPHA3 EPPK1 ERAP1 ERCC5 EVI5 EXTL3 EYS FAM76A FAT2 FFAR3 FGA FKBP15 FLVCR2 FMN2 FMO2
FNDC7 FOXF2 FOXJ2 FPGS GAREM1 GCNT3 GDPD4 GFUS GGH GGT1 GJB5 GLRA1 GOLGA4 GON4L GPHN GSAP GSDMA GUCY2D H1-3 H2AC14 HACL2 HDLBP HEATR1 HELQ HGF
HIPK4 HLA-C HLA-DRB5 HMGCR HNRNPM HNRNPUL2 ID3 IDNK IFT20 IGSF21 IL17RA INTS4 ITGA5 KANK1 KCND1 KCNJ12 KCNJ5 KCNRG KDM5B KIAA1217 KIAA1671 KIF2C KIF4B KLHL1 KLHL9
KMT2C KRABD5 KRTAP10-7 KRTAP29-1 KRTAP4-6 LATS1 LIPE LNPK LONRF1 LRP1B LRRC15 LRRC32 LRRK1 LRTM2 LYPD4 MAB21L2 MAP2K5 MAP3K21 MAP4 MAP4K2 MAS1 MDC1 MGAM MRPL28 MS4A14
MTRR MUC16 MUC4 MYBPC2 MYC MYH1 MYO15A MYO18B MYO1E MYO5B MYO7A MYT1L NAV1 NCOA5 NEDD1 NEMP1 NEUROD4 NFKB2 NFKBID NIBAN1 NIPBL NLRP10 NLRP11 NLRP5 NPEPPS
NRG1 NTRK2 NTRK3 NUMA1 NXPH2 OAS3 OBSCN OR14A16 OR2AP1 OR51M1 OR51Q1 OR52I1 OR52I2 OR6C70 ORC1 OSCP1 OSGEP OTOP1 PADI1 PAH PAMR1 PARVA PC PCBP1 PCDHB10
PCDHB15 PCDHB2 PCED1A PCGF6 PDCD11 PDCD7 PDCL3 PER1 PFAS PI4KA PIEZO1 PIF1 PIPOX PITRM1 PLEKHB2 PLK1 PLPP4 PLTP POLR2B POTED PRAG1 PRAME PRDM6 PROCA1 PTK2B
PTPN22 PTPRB RAB11FIP2 RAPGEF6 RBM34 RCBTB1 RDM1 RIC1 RNF220 RORB RPS19 RRN3 RRP12 RSPH1 RTN1 RYR2 SALL4 SATB1 SCN5A SCYL3 SELL SERPINA7 SFTPC SH2D4B SHROOM2
SIGLEC9 SKIC3 SLC18A2 SLC22A11 SLC34A3 SLC9C1 SMURF1 SOAT1 SORBS3 SP100 SPATS1 SPEM1 SPO11 SRCAP SRP14 SSBP2 ST14 STAT4 STAU1 STXBP5 SUPT20H TAOK3 TBL1XR1 TCHH TCOF1
TERF1 TEX35 TJP1 TMPRSS11A TNXB TP53 TRIM17 TRIM22 TRIM29 TRIM49B TRIM54 TSLIG3C TTC22 TTF1 TTN TTYH2 TUBAL3 TXLNA TXNDC11 UBASH3A UGGT2 USP33 USP54 VPS13A VPS13D
VRTN ZBED2 ZBTB14 ZFC3H1 ZFP90 ZFPM1 ZNF254 ZNF318 ZNF574 ZNF701 ZNF804B ZSCAN31 ZWILCH

Gene list: GA-10
disease: Burkitts lymphoma (Cell Line Ontology, CLO_0003439)
